Organism: Rattus norvegicus
Source: miEAA, Cellular miRNAome Highly expressed mature

microRNAs (10):
rno-let-7c-5p, rno-miR-100-5p, rno-miR-127-3p, rno-miR-143-3p, rno-miR-191a-5p, rno-miR-21-5p, rno-miR-22-3p, rno-miR-221-3p, rno-miR-222-3p, rno-miR-27a-3p

microRNA set: Highly expressed in Fibroblast dermal fetal
